Compound: PD135072
Species: Homo sapiens
Database: Probes & Drugs

Targets (4):
- JAK1 (Janus kinase 1): covalent; biochemical pActivity 5.64
- JAK2 (Janus kinase 2): covalent
- JAK3 (Janus kinase 3): covalent; biochemical pActivity 5.79
- TYK2 (tyrosine kinase 2): covalent
